Organism: Bos taurus
Source: Gene Ontology annotations
Aspect: biological process
Evidence codes: IEA electronic annotation

Genes annotated directly (2):
- IL12B (interleukin 12B): involved in, IEA
- IL23A (interleukin 23 subunit alpha): involved in, IEA

GO term: positive regulation of natural killer cell proliferation
Any process that activates or increases the frequency, rate or extent of natural killer cell proliferation.
Identifier: GO:0032819
Synonyms: positive regulation of NK cell proliferation; up regulation of natural killer cell proliferation; up-regulation of natural killer cell proliferation; upregulation of natural killer cell proliferation
Parent terms: is a positive regulation of natural killer cell activation; is a regulation of natural killer cell proliferation; is a positive regulation of lymphocyte proliferation
Regulates: positively regulates natural killer cell proliferation
